Organism: Rattus norvegicus
Source: Gene Ontology annotations
Aspect: biological process
Evidence codes: IBA biological aspect of ancestor; IEA electronic annotation; ISO sequence orthology

Genes annotated directly (2):
- Nuf2 (NUF2 component of NDC80 kinetochore complex): involved in, IBA
- Sgo1 (shugoshin 1): acts upstream of or within, ISO | involved in, IEA

Genes annotated directly: acts upstream of or within, ISO (4):
- Mlh1 (mutL homolog 1)
- Smc4 (structural maintenance of chromosomes 4)
- Ncaph (non-SMC condensin I complex, subunit H)
- Smc2 (structural maintenance of chromosomes 2)

Further genes annotated to more specific terms (103):
Actr2, Actr3, Ago4, Ankrd31, Asb7, Aspm, Atm, Aurka, Bag6, Bend2, Brca2, Brip1, C14h1orf146, Ccnb1ip1, Ccnb2, Ccne1, Ccne2, Cenpe, Cenpv, Cep63, Cpeb1, Dcaf13, Ddb1, Dmc1, Ehmt2,
Espl1, Fancd2, Fbxo47, Fbxo5, Fmn2, Golga2, Haspin, Hormad1, Hormad2, Iho1, Kash5, Knl1, M1ap, Mael, Majin, Mastl, Mcmdc2, Mei1, Mei4, Meikin, Meiob, Meioc, Mlh3, Mnd1, Morc2b,
Mre11, Msh4, Msh5, Ncapd3, Ncaph2, Ndc1, Ndc80, Plk1, Ppp2r1a, Prdm9, Psmc3ip, Pten, Pttg1, Rad21l1, Rec8, Rnf212, Rnf212b, Septin1, Sgo2, Shoc1, Sirt7, Six6os1, Ska1, Ska2, Ska3,
Skp1, Spata22, Spdya, Spidr, Spo11, Stag3, Sun1, Syce1, Syce1l, Syce2, Syce3, Sycp1, Sycp3, Syde1, Terb1, Terb2, Terf1, Tex11, Tex12, Tex15, Trip13, Ttk, Ube2b, Wapl, Washc1,
Washc5, Zcwpw1, Zwint

GO term: meiotic chromosome segregation
The process in which genetic material, in the form of chromosomes, is organized into specific structures and then physically separated and apportioned to two or more sets during M phase of the meiotic cell cycle.
Identifier: GO:0045132
Parent terms: is a nuclear chromosome segregation; is a meiotic cell cycle process; part of meiotic nuclear division
Child terms with annotated genes: male meiosis chromosome segregation (4); female meiosis chromosome segregation (7); meiotic chromosome movement towards spindle pole (3); homologous chromosome segregation (78); meiotic spindle elongation (1); meiotic chromosome separation (5); meiotic metaphase chromosome alignment (6); meiotic spindle assembly (19)
